# acetyl-CoA transmembrane transporter activity

Organism: Macaca mulatta
Source: Gene Ontology annotations
Aspect: molecular function
Evidence codes: IBA biological aspect of ancestor; IEA electronic annotation

Enables the transfer of acetyl-CoA from one side of a membrane to the other. Acetyl-CoA is a derivative of coenzyme A in which the sulfhydryl group is acetylated; it is a metabolite derived from several pathways (e.g. glycolysis, fatty acid oxidation, amino-acid catabolism) and is further metabolized by the tricarboxylic acid cycle. It is a key intermediate in lipid and terpenoid biosynthesis.

Genes annotated directly (2):
- WARS1 (tryptophanyl-tRNA synthetase 1): enables, IEA
- SLC33A1 (solute carrier family 33 member 1): enables, IEA; IBA

Identifier: GO:0008521
Parent terms: is a organophosphate ester transmembrane transporter activity; is a nucleobase-containing compound transmembrane transporter activity; is a sulfur compound transmembrane transporter activity
